Organism: Mus musculus
Source: miEAA, GO Annotations indirect mature

microRNAs (17):
mmu-miR-1a-3p, mmu-miR-362-5p, mmu-miR-222-3p, mmu-miR-541-5p, mmu-miR-206-3p, mmu-miR-875-5p, mmu-miR-324-3p, mmu-miR-425-5p, mmu-let-7b-5p, mmu-miR-181a-5p, mmu-miR-19b-3p, mmu-miR-15a-5p, mmu-miR-875-3p, mmu-miR-297a-5p, mmu-miR-7b-5p, mmu-miR-694, mmu-miR-30e-5p

microRNA set: xenobiotic transport (GO:0042908)
